MP_ENHANCED_EXERCISE_ENDURANCE
Mus musculus, MSigDB 2026.2.Mm, Mammalian Phenotype Ontology

improved performance during controlled physical activity

Exact source: MP:0012107

Members (14):
- Lmna (lamin A)
- Robo4 (roundabout guidance receptor 4)
- Calm1 (calmodulin 1)
- Slc25a25 (solute carrier family 25 (mitochondrial carrier, phosphate carrier), member 25)
- Selenon (selenoprotein N)
- Hba-a1 (hemoglobin alpha, adult chain 1)
- Smtnl1 (smoothelin-like 1)
- Mrln (myoregulin)
- Myoz1 (myozenin 1)
- Actn3 (actinin alpha 3)
- Cd163 (CD163 antigen)
- Adrb2 (adrenergic receptor, beta 2)
- Mir92b (microRNA 92b)
- Mlxip (MLX interacting protein)
